Organism: Homo sapiens
Source: Harmonizome dataset DisGeNET Gene-Disease Associations
Set type: disease
Association: gene-disease associations curated from genetic association studies
Measurement: genetic association by data aggregation from genome-wide association and other genetic association studies

Genes (402):
PIK3CA, IL2, CD24, SAV1, ABCC2, CFAP45, MMP14, NGF, BST1, MIF, IDUA, KLRC4-KLRK1, BRD1, STAT3, PDGFA, TXNIP, VIM, CDH3, ANXA4, SMO, TLR3, TYMS, SMARCA2, IFNA1, PSIP1,
TNFRSF4, JAG1, EHF, ASIP, GSTK1, PTEN, AR, IL12B, CDC42, IL13RA2, TP63, IGF1, CD44, CCL11, ERCC1, PDLIM4, ZEB2, NF2, TMEM127, EPO, ZDHHC8, DES, SIRT1, MMP2, NXT1,
TBL1XR1, VEGFC, PIK3CB, IL32, GJA1, DDX3X, SLCO6A1, MTOR, XRCC1, PLAU, PADI4, ERCC2, TF, SEMA3A, ULK2, EFEMP1, MTAP, WNT3A, ATG5, ABCC1, SFRP4, METRN, C3, DKK3, LATS2,
AGO1, MSLN, AGO2, VEGFA, GABPA, CDK6, NOX4, FSD1L, CCND2, PIM1, PTGS2, FOXM1, GLI2, AQP1, KHSRP, CSRP1, WIF1, HSPA4, MAPK3, TXNRD1, LTBP2, CD46, SERPINA1, MYC, PTGR1,
ADA, IL4, GSTM1, LATS1, CCL5, PTCH1, PLLP, PKP3, CDK2, DCTN6, LIMS3, EZH2, SOD2, NANOS1, IFNA17, IL1B, CCSER1, CDKN2A, NGFR, PDGFB, CDK4, IGFBP3, CSF3, GPC3, RGCC,
OSMR, MPEG1, MDK, OTUD4, PRDX3, IL2RA, CXCL12, PGF, EPHB4, NHERF2, KLHL1, TNFRSF1B, AKT1, CCL27, MCL1, COPG1, LTA, CSF1, MYOD1, EPHX1, PVALB, CXCL13, HGF, REN, FOLR1,
CXCL8, RXRA, CDKN2B, EPHA1, ATF3, ADAMTS2, GLB1, EID1, FN1, SERPINA4, RAD23B, ESR2, TXN, GSTP1, LIMS2, PIK3CD, IL6, RPS27, CASP8, GREM1, BAP1, MCAM, ASPM, ANXA2, NOS3,
BCL10, VHL, SF3B1, ZNRD2, TGFB2, CDKN1A, MRFAP1, ALK, UVRAG, CRTAM, EPOR, CYP1A1, YY1, YAP1, GATA3, NRAS, CYP19A1, IGF2BP3, BRCA2, SLC2A1, FCN2, MMP9, CUL1, LIAT1, TNF,
CXCL10, A1CF, CREB1, JUN, PYCARD, GPR37, CXCR3, APC, HEPH, TTF1, TGM2, WNT3, NFE2L2, IL1A, CXCR4, HDAC4, IL24, FGD6, CASP1, MDM2, CLEC11A, EPHB2, SIGLEC7, SLC22A5, MTMR4,
MYOG, CTNNB1, CD40LG, GDE1, TBXAS1, PARP1, IFNB1, FGF18, VSIR, PPP6C, SYCE1L, HIF1A, CUX1, MUC1, PDPN, COL11A2, TNXB, MDM4, SPHK1, AJUBA, CCR6, RYR2, EWSR1, FOLR3, VCAM1,
WWC1, SMARCC1, NAT2, CFLAR, SMARCB1, KRT20, FGF9, BRCA1, HLA-G, FUS, TCF3, TAFAZZIN, CD276, ICAM1, PSMD9, MSH3, BCL2, ACVR1B, ASPA, GSTT1, SRC, DICER1, MRPL28, EPHB1, CCL3,
TP53, MLANA, PIAS3, SEMA4F, RRM1, HMGB1, ABCB1, FHIT, EGFR, DPP4, SNRPB, TMED7, SMAD2, ESR1, SCAF11, CKAP4, LIMS4, ALCAM, CCL23, PSEN1, DDX51, CFI, HPSE, SUB1, IFNA13,
CA9, HMOX1, DHX40, DCK, FOXO1, TRAF7, SDC1, PLK1, ST14, MINDY4, OSCAR, IL15, IFNA2, WT1, CSF2, ROPN1L, SYK, TNC, LIMCH1, SCGB3A1, TICAM2, FLT1, SETD2, PIK3CG, APOA1,
SUFU, PRAME, GAL, KLRK1, DKK1, CCNE2, FSD1, IFI27, ZEB1, CCN2, PTPRF, RASSF1, MAPK7, TTK, LGALS9, FTH1, CCND1, ADIPOQ, LEF1, CALB1, RPE65, GCLM, IFNG, PBRM1, RAF1,
MET, COL12A1, PTPA, GPR153, ATF1, MT-CO2, F3, SETDB1, GPR27, EGF, SPP1, ILK, DAPK1, EPHA2, TNFRSF10D, AXIN2, CD274, TERT, F9, APOBEC3B, CALB2, NRP1, LTBP3, NRP2, CAPS,
KDR, CCL7, TNFRSF8, TFDP2, SEMA3B, ENOX2, CXCL9, IL18, THBD, BMP2, IL3, IL2RB, SMUG1, GEMIN2, NLRP3, TMED7-TICAM2, LTBP1, MUC16, HCLS1, PDLIM7, TNFRSF10C, NCR1, C9, CDH1, CDA,
KIT, ICAM2

Gene list: Malignant Mesothelioma
A cell type cancer that has_material_basis_in mesothelial tissue. (Human Disease Ontology, DOID_1790)
Link: https://www.disgenet.org/browser/0/1/0/C4743578
